Organism: Homo sapiens
Source: miEAA, miRTarBase mature

microRNAs (64):
- hsa-miR-1252-3p
- hsa-miR-126-5p
- hsa-miR-1273h-5p
- hsa-miR-1276
- hsa-miR-1281
- hsa-miR-1283
- hsa-miR-149-3p
- hsa-miR-150-5p
- hsa-miR-1915-3p
- hsa-miR-1976
- hsa-miR-216a-5p
- hsa-miR-25-3p
- hsa-miR-30b-3p
- hsa-miR-30c-1-3p
- hsa-miR-30c-2-3p
- hsa-miR-3122
- hsa-miR-3646
- hsa-miR-365a-3p
- hsa-miR-3689a-3p
- hsa-miR-3689b-3p
- hsa-miR-3689c
- hsa-miR-383-3p
- hsa-miR-3913-5p
- hsa-miR-4279
- hsa-miR-4311
- hsa-miR-4421
- hsa-miR-4477a
- hsa-miR-4485-5p
- hsa-miR-450a-1-3p
- hsa-miR-4660
- hsa-miR-4726-3p
- hsa-miR-4728-5p
- hsa-miR-4744
- hsa-miR-4757-5p
- hsa-miR-4761-5p
- hsa-miR-484
- hsa-miR-498-5p
- hsa-miR-539-5p
- hsa-miR-5571-5p
- hsa-miR-5699-3p
- hsa-miR-579-3p
- hsa-miR-583
- hsa-miR-584-5p
- hsa-miR-646
- hsa-miR-6513-5p
- hsa-miR-664b-3p
- hsa-miR-6744-3p
- hsa-miR-6748-3p
- hsa-miR-6758-3p
- hsa-miR-6764-5p
- hsa-miR-6778-3p
- hsa-miR-6779-5p
- hsa-miR-6780a-5p
- hsa-miR-6785-5p
- hsa-miR-6787-3p
- hsa-miR-6788-5p
- hsa-miR-6799-5p
- hsa-miR-6814-5p
- hsa-miR-6840-3p
- hsa-miR-6878-3p
- hsa-miR-6883-5p
- hsa-miR-7106-5p
- hsa-miR-7977
- hsa-miR-887-5p

microRNA set: GPBP1
